Gene set: Keratoconus
Species: Homo sapiens
Database: Enrichr library Rare Diseases GeneRIF Gene Lists
Set type: genes associated with a disease
Resource: https://www.ncbi.nlm.nih.gov/gene/about-generif

Genes (89):
FLG MPDZ SOD1 DSG3 PROB1 GUCY2D COL4A3 TSC2 SLC4A11 HLA-G EMP3 KLF6 MME RAD51 SKP1 CRB1 COL5A1 TNF FASLG PDGFRA ADH1B COL4A2 APEX1 SLPI COL4A4
MMP9 NGFR TGFB2 SPARC LOX VSX1 IL1A CLC ZNF469 ELN IL17B LIMK1 MYP12 CAST TF LIG3 FNDC3B ACTBL2 PRDM5 VSX2 RAB3GAP1 TIMP1 TSC1 IL1RN MIR568
COL8A1 ZEB1 ITGB1 ACTB AIPL1 PON1 CHST6 MIR205 SOD3 IL1B HKDC1 HGF ELAVL1 MIR184 COL8A2 PIP AQP5 SP1 WNT7B WNT10A GNA11 MAP1LC3A COL1A1 TGFBI NTRK1
KRT12 SLC2A10 FBN2 S100A2 DOCK9 MTOR FAS SFRP1 MMP2 COL4A1 AKAP13 FOXO1 TGFB1 DUSP1
